Organism: Homo sapiens
Source: miEAA, NPInter mature

microRNAs (14):
hsa-miR-363-5p, hsa-miR-130a-3p, hsa-miR-92b-3p, hsa-miR-23b-3p, hsa-miR-205-5p, hsa-miR-376c-3p, hsa-miR-3167, hsa-miR-876-5p, hsa-miR-25-3p, hsa-miR-154-3p, hsa-miR-92a-1-5p, hsa-miR-367-3p, hsa-miR-23c, hsa-miR-23a-3p

microRNA set: GEMIN2
